# RELA (RELA proto-oncogene, NF-kB subunit) (part 3 of 15)

Organism: Homo sapiens
Source: GTRD 20.06
Method: at least one ChIP-seq meta-cluster of the factor in the promoter, -1000 to +100 bp from the transcription start site

Bound genes, continued:
AP002812.2, AP002812.3, AP002812.5, AP002815.1, AP002856.3, AP002893.1, AP003027.1, AP003031.1, AP003059.1, AP003059.2, AP003064.1, AP003064.2, AP003068.1, AP003068.3, AP003071.1, AP003071.3, AP003086.2, AP003096.1, AP003119.1, AP003119.3, AP003123.1, AP003128.1, AP003171.1, AP003174.1, AP003306.2,
AP003351.1, AP003354.1, AP003354.2, AP003355.2, AP003385.3, AP003392.4, AP003396.3, AP003400.1, AP003419.2, AP003419.3, AP003465.2, AP003467.1, AP003469.3, AP003472.2, AP003476.1, AP003501.1, AP003555.1, AP003559.1, AP003680.1, AP003692.1, AP003717.1, AP003900.1, AP003973.2, AP004550.1, AP004609.1,
AP004609.3, AP005120.1, AP005121.1, AP005131.2, AP005131.3, AP005131.6, AP005137.2, AP005205.1, AP005262.2, AP005264.1, AP005264.3, AP005264.4, AP005271.1, AP005273.1, AP005329.3, AP005432.1, AP005432.2, AP005436.1, AP005436.2, AP005482.2, AP005901.2, AP006219.1, AP006248.4, AP006287.2, AP006295.1,
AP006333.1, AP006545.1, AP006545.2, AP006565.1, AP006621.1, AP006621.4, AP006623.1, AP006748.1, AP007216.1, AP007216.2, AP1AR, AP1B1, AP1B1P1, AP1B1P2, AP1G1, AP1G2, AP1M1, AP1M2, AP1S1, AP1S2, AP1S3, AP2A1, AP2A2, AP2B1, AP2M1,
AP2S1, AP3B1, AP3B2, AP3D1, AP3M1, AP3M2, AP3S1, AP3S1P1, AP3S2, AP4B1, AP4B1-AS1, AP4E1, AP4M1, AP4S1, AP5B1, AP5M1, AP5S1, AP5Z1, APAF1, APBA1, APBA2, APBA3, APBB1, APBB1IP, APBB2,
APBB3, APC, APC2, APCDD1, APCDD1L, APCDD1L-DT, APEH, APELA, APEX1, APEX2, APH1A, APH1B, API5, APIP, APLF, APLN, APLP1, APLP2, APMAP, APOA1, APOA2, APOA5, APOB, APOBEC1, APOBEC3A,
APOBEC3B, APOBEC3C, APOBEC3D, APOBEC3F, APOBEC3G, APOBEC3H, APOBEC4, APOBR, APOC1, APOC3, APOD, APOE, APOL1, APOL2, APOL3, APOL4, APOL6, APOLD1, APOLTP, APOM, APOO, APOOL, APOOP2, APP, APP-DT,
APPBP2, APPL1, APPL2, APRG1, APRT, APTR, APTX, AQP1, AQP10, AQP11, AQP3, AQP4, AQP4-AS1, AQP5, AQP5-AS1, AQP6, AQP7, AQP7B, AQP9, AQR, AR, ARAF, ARAP1, ARAP1-AS2, ARAP2,
ARAP2-AS1, ARAP3, ARB2A, ARC, ARCN1, AREG, AREL1, ARF1, ARF3, ARF4, ARF5, ARF6, ARFGAP1, ARFGAP2, ARFGAP3, ARFGEF1, ARFGEF1-DT, ARFGEF2, ARFGEF3, ARFIP1, ARFIP2, ARFRP1, ARG1, ARG2, ARGLU1,
ARHGAP1, ARHGAP10, ARHGAP11A, ARHGAP11B-DT, ARHGAP12, ARHGAP15, ARHGAP17, ARHGAP18, ARHGAP19, ARHGAP19-SLIT1, ARHGAP20, ARHGAP21, ARHGAP22, ARHGAP23, ARHGAP24, ARHGAP25, ARHGAP26, ARHGAP27, ARHGAP27P1-BPTFP1-KPNA2P3, ARHGAP28, ARHGAP29, ARHGAP29-AS1, ARHGAP30, ARHGAP31, ARHGAP31-AS1,
ARHGAP32, ARHGAP33, ARHGAP35, ARHGAP36, ARHGAP39, ARHGAP4, ARHGAP40, ARHGAP42, ARHGAP42-AS1, ARHGAP42P3, ARHGAP44, ARHGAP45, ARHGAP5, ARHGAP6, ARHGAP8, ARHGAP9, ARHGDIA, ARHGDIB, ARHGDIG, ARHGEF1, ARHGEF10, ARHGEF10L, ARHGEF11, ARHGEF12, ARHGEF15,
ARHGEF16, ARHGEF17, ARHGEF17-AS1, ARHGEF18, ARHGEF19, ARHGEF19-AS1, ARHGEF2, ARHGEF2-AS1, ARHGEF2-AS2, ARHGEF25, ARHGEF26, ARHGEF26-AS1, ARHGEF28, ARHGEF3, ARHGEF33, ARHGEF37, ARHGEF38, ARHGEF39, ARHGEF4, ARHGEF4-AS1, ARHGEF40, ARHGEF5, ARHGEF6, ARHGEF7, ARHGEF7-AS2,
ARHGEF9, ARID1A, ARID1B, ARID2, ARID3A, ARID3B, ARID3C, ARID4A, ARID4B, ARID5A, ARID5B, ARIH1, ARIH2, ARIH2OS, ARK2C, ARK2N, ARL1, ARL10, ARL11, ARL13A, ARL13B, ARL14, ARL14EP, ARL14EPL, ARL14EPP1,
ARL15, ARL16, ARL17A, ARL17B, ARL2, ARL2-SNX15, ARL2BP, ARL2BPP10, ARL3, ARL4A, ARL4C, ARL4D, ARL5A, ARL5AP3, ARL5B, ARL6, ARL6IP1, ARL6IP4, ARL6IP5, ARL6IP6, ARL8A, ARL8B, ARL8BP1, ARLN, ARLNC1,
ARMC1, ARMC10, ARMC12, ARMC2, ARMC3, ARMC5, ARMC6, ARMC7, ARMC8, ARMC8P1, ARMC9, ARMCX1, ARMCX2, ARMCX3, ARMCX4, ARMCX5, ARMCX5-GPRASP2, ARMCX6, ARMH1, ARMH2, ARMH3, ARMH4, ARNT, ARNT2, ARNT2-DT,
ARPC1A, ARPC1AP1, ARPC1B, ARPC1BP1, ARPC2, ARPC3, ARPC4, ARPC4-TTLL3, ARPC5, ARPC5L, ARPIN, ARPIN-AP3S2, ARPP19, ARPP21, ARRB1, ARRB2, ARRDC1, ARRDC1-AS1, ARRDC2, ARRDC3, ARRDC3-AS1, ARRDC4, ARRDC5, ARSA, ARSB,
ARSD, ARSF, ARSG, ARSI, ARSJ, ARSK, ARSL, ART1, ART3, ART4, ART5, ARTN, ARV1, ARVCF, ARX, AS3MT, ASAH1, ASAH2, ASAH2B, ASAP1, ASAP1-IT2, ASAP2, ASAP3, ASB1, ASB10,
ASB11, ASB13, ASB14, ASB15-AS1, ASB16, ASB16-AS1, ASB18, ASB2, ASB4, ASB5, ASB6, ASB7, ASB8, ASB9, ASCC1, ASCC2, ASCC3, ASCL1, ASCL2, ASCL4, ASCL5, ASF1A, ASF1B, ASGR1, ASGR2,
ASH1L, ASH1L-AS1, ASH2L, ASIC1, ASIC2, ASIC3, ASIP, ASL, ASMER1, ASNS, ASNSD1, ASPA, ASPDH, ASPG, ASPH, ASPHD1, ASPHD2, ASPM, ASPNAT, ASPSCR1, ASRGL1, ASS1, ASS1P11, ASS1P14, ASS1P3,
ASS1P9, ASTE1, ASTILCS, ASTL, ASTN1, ASTN2, ASXL1, ASXL2, ASXL3, ASZ1, ATAD1, ATAD2, ATAD2B, ATAD3A, ATAD3B, ATAD3C, ATAD5, ATAT1, ATCAY, ATE1, ATF1, ATF2, ATF3, ATF4, ATF5,
ATF6, ATF6-DT, ATF6B, ATF7, ATF7-NPFF, ATF7IP, ATF7IP2, ATG10, ATG101, ATG12, ATG13, ATG14, ATG16L1, ATG16L2, ATG2A, ATG2B, ATG3, ATG4A, ATG4B, ATG4C, ATG4D, ATG5, ATG7, ATG9A, ATG9B,
ATIC, ATL1, ATL2, ATL3, ATM, ATMIN, ATN1, ATOH7, ATOH8, ATOSA, ATOSB, ATOX1, ATP10A, ATP10B, ATP10D, ATP11A, ATP11A-AS1, ATP11B, ATP11C, ATP13A1, ATP13A2, ATP13A3, ATP13A4, ATP13A5, ATP1A1,
ATP1A1-AS1, ATP1A2, ATP1A3, ATP1A4, ATP1B1, ATP1B2, ATP1B3, ATP23, ATP2A1, ATP2A1-AS1, ATP2A2, ATP2A3, ATP2B1, ATP2B1-AS1, ATP2B2, ATP2B2-IT1, ATP2B3, ATP2B4, ATP2C1, ATP2C2, ATP2C2-AS1, ATP4A, ATP4B, ATP5F1A, ATP5F1AP3,
ATP5F1AP4, ATP5F1B, ATP5F1BP1, ATP5F1C, ATP5F1D, ATP5F1E, ATP5IF1, ATP5MC1, ATP5MC2, ATP5MC3, ATP5ME, ATP5MF, ATP5MF-PTCD1, ATP5MFP1, ATP5MFP2, ATP5MFP7, ATP5MG, ATP5MGP3, ATP5MJ, ATP5MK, ATP5PB, ATP5PBP4, ATP5PD, ATP5PF, ATP5PO,
ATP5POP1, ATP6AP1, ATP6AP1-DT, ATP6AP2, ATP6V0A1, ATP6V0A2, ATP6V0A4, ATP6V0B, ATP6V0C, ATP6V0CP3, ATP6V0D1, ATP6V0D1-DT, ATP6V0D2, ATP6V0E1, ATP6V0E1P1, ATP6V0E2, ATP6V0E2-AS1, ATP6V1A, ATP6V1B1, ATP6V1B1-AS1, ATP6V1B2, ATP6V1C1, ATP6V1C2, ATP6V1D, ATP6V1E1,
ATP6V1E2, ATP6V1F, ATP6V1FP1, ATP6V1FP2, ATP6V1G1, ATP6V1G1P2, ATP6V1G1P4, ATP6V1G2, ATP6V1G2-DDX39B, ATP6V1G3, ATP6V1H, ATP7A, ATP7B, ATP8A1, ATP8A2, ATP8B1, ATP8B1-AS1, ATP8B2, ATP8B3, ATP8B4, ATP8B4-AS1, ATP8B5P, ATP9A, ATP9B, ATPAF1,
ATPAF2, ATPSCKMT, ATR, ATRAID, ATRN, ATRNL1, ATRX, ATXN1, ATXN10, ATXN1L, ATXN2, ATXN2-AS, ATXN2L, ATXN3, ATXN3L, ATXN7, ATXN7L1, ATXN7L2, ATXN7L3, ATXN7L3-AS1, ATXN7L3B, ATXN8OS, AUH, AUNIP, AUP1,
AURKA, AURKAIP1, AURKB, AURKBP1, AURKC, AUTS2, AVEN, AVIL, AVL9, AVP, AVPI1, AVPR1A, AVPR1B, AVPR1B-DT, AVPR2, AWAT2, AXDND1, AXIN1, AXIN2, AXL, AZGP1, AZGP1P1, AZI2, AZIN1, AZIN2,
AZU1, B2M, B3GALNT1, B3GALNT2, B3GALT1-AS1, B3GALT4, B3GALT5, B3GALT5-AS1, B3GALT6, B3GALT9, B3GAT1-DT, B3GAT3, B3GLCT, B3GNT2, B3GNT3, B3GNT4, B3GNT5, B3GNT7, B3GNT8, B3GNT9, B3GNTL1P1, B4GALNT1, B4GALNT2, B4GALNT2P1, B4GALNT3,
B4GALNT4, B4GALT1, B4GALT1-AS1, B4GALT2, B4GALT3, B4GALT4, B4GALT5, B4GALT6, B4GALT7, B4GAT1, B4GAT1-DT, B9D1, B9D2, BAALC, BABAM1, BABAM2, BABAM2-AS2, BACC1, BACE1, BACE1-AS, BACE2, BACH1-IT1, BACH2, BAD, BAG1,
BAG2, BAG3, BAG4, BAG5, BAG6, BAHCC1, BAHD1, BAIAP2, BAIAP2-DT, BAIAP2L1, BAIAP2L2, BAIAP3, BAK1, BAMBI, BANF1, BANF2, BANK1, BANP, BAP1, BARD1, BARHL1, BARX2, BASP1, BASP1-AS1, BATF,
BATF2, BATF3, BAX, BAZ1A, BAZ1A-AS1, BAZ1B, BAZ2A, BAZ2B, BAZ2B-AS1, BBC3, BBIP1, BBIP1P1, BBLN, BBLNP1, BBOF1, BBOX1, BBOX1-AS1, BBS1, BBS10, BBS12, BBS2, BBS4, BBS5, BBS7, BBS7-DT,
BBS9, BBX, BCAM, BCAN, BCAN-AS2, BCAP29, BCAP31, BCAR1, BCAR1P1, BCAR3, BCAR4, BCAS1, BCAS2, BCAS3, BCAS3-AS1, BCAS4, BCAT1, BCAT2, BCCIP, BCDIN3D, BCDIN3D-AS1, BCHE, BCKDHA, BCKDHB, BCKDK,
BCL10, BCL11A, BCL11B, BCL2, BCL2A1, BCL2L1, BCL2L1-AS1, BCL2L10, BCL2L11, BCL2L12, BCL2L13, BCL2L14, BCL2L15, BCL2L2, BCL2L2-PABPN1, BCL3, BCL6, BCL6B, BCL7A, BCL7B, BCL7C, BCL9, BCL9L, BCLAF1, BCLAF3,
BCO1, BCO2, BCOR, BCORL1, BCR, BCRP2, BCRP3, BCRP8, BCS1L, BCYRN1, BDH1, BDH2, BDKRB1, BDKRB2, BDNF, BDNF-AS, BDP1, BEAN1, BECN1, BECN2, BEGAIN, BEND3, BEND3P2, BEND4, BEND5,
BEND6, BEND7, BEST1, BEST2, BEST3, BEST4, BET1, BET1L, BEX1, BEX2, BEX3, BEX4, BEX5, BFAR, BFSP1, BFSP2, BFSP2-AS1, BGLAP, BGN, BHLHA15, BHLHA9, BHLHE22, BHLHE22-AS1, BHLHE40, BHLHE40-AS1,
BHLHE41, BHMT, BHMT2, BICC1, BICD1, BICD1-AS1, BICD2, BICDL1, BICDL2, BICRA, BICRA-AS2, BICRAL, BID, BIK, BIN1, BIN2, BIN2P2, BIN3, BIRC2, BIRC3, BIRC5, BIRC6, BIRC6-AS2, BIRC7, BIRC8,
BISPR, BIVM, BKGD, BLACAT1, BLACE, BLCAP, BLID, BLK, BLM, BLMH, BLNK, BLOC1S1, BLOC1S2, BLOC1S3, BLOC1S4, BLOC1S5, BLOC1S5-TXNDC5, BLOC1S6, BLTP1, BLTP2, BLTP3A, BLTP3B, BLTP3B-DT, BLVRA, BLVRB,
BLVRBP1, BLZF1, BMAL1, BMAL2, BMAL2-AS1, BMERB1, BMF, BMI1, BMP1, BMP2, BMP2K, BMP2K-DT, BMP4, BMP5, BMP6, BMP7, BMP8A, BMP8B, BMPER, BMPR1A, BMPR1B, BMPR2, BMS1, BMS1P1, BMS1P4,
BMS1P4-AGAP5, BMX, BNC1, BNC2, BNC2-AS1, BNIP1, BNIP2, BNIP3, BNIP3L, BNIP3P1, BNIP3P10, BNIP3P11, BNIP3P14, BNIP3P19, BNIP3P24, BNIP3P29, BNIP3P34, BNIP3P35, BNIP3P36, BNIP3P37, BNIP3P39, BNIP3P40, BNIP3P42, BNIP3P44, BNIP3P47,
BNIP3P8, BNIP5, BNIPL, BOC, BOD1, BOD1L1, BOK, BOLA1, BOLA2B, BOLA2P2, BOLA2P3, BOLA3, BOLA3-DT, BOLA3P4, BOLL, BOP1, BORA, BORCS5, BORCS6, BORCS7, BORCS8, BPGM, BPHL, BPI, BPIFA4P,
BPIFB1, BPIFB4, BPIFB5P, BPIFB6, BPNT1, BPNT2, BPNT2P1, BPTF, BPTFP1, BRAF, BRAFP1, BRAP, BRAT1, BRCA1, BRCA2, BRCC3, BRCC3P1, BRD1, BRD10, BRD2, BRD3, BRD3OS, BRD4, BRD7, BRD8,
BRD9, BRD9P1, BRD9P2, BRDT, BRF1, BRF2, BRI3, BRI3BP, BRI3BPP1, BRI3P2, BRICD5, BRINP1, BRINP2, BRINP3, BRINP3-DT, BRIP1, BRIX1, BRK1, BRME1, BRMS1, BRMS1L, BROX, BRPF1, BRPF3, BRSK1,
BRSK2, BRWD1, BRWD1P3, BRWD3, BSCL2, BSDC1, BSG, BSN, BSN-DT, BSNDP4, BSPRY, BST1, BST2, BSX, BTAF1, BTBD1, BTBD10, BTBD10P1, BTBD16, BTBD17, BTBD18, BTBD19, BTBD2, BTBD3, BTBD6,
BTBD7, BTBD7P2, BTBD8, BTBD9, BTC, BTD, BTF3, BTF3L4, BTF3P14, BTG1, BTG2, BTG2-DT, BTG3, BTG3-AS1, BTG4, BTK, BTLA, BTN1A1, BTN2A1, BTN2A2, BTN2A3P, BTN3A1, BTN3A2, BTN3A3, BTNL12P,
BTNL2, BTNL3, BTNL8, BTNL9, BTRC, BUB1, BUB1B, BUB3, BUD13, BUD13-DT, BUD23, BUD31, BX005019.1, BX072579.1, BX072579.2, BX088723.1, BX248415.1, BX255925.1, BX284668.6, BX322234.2, BX322557.1, BX322559.1, BX323046.1, BX324167.2, BX470209.1,
BX539320.1, BX546450.1, BX546450.2, BX640514.1, BX890604.1, BYSL, BZW1, BZW1-AS1, BZW2, C10orf105, C10orf143, C10orf53, C10orf55, C10orf62, C10orf67, C10orf67-AS1, C10orf71, C10orf88, C10orf88B, C10orf90, C10orf95, C10orf95-AS1, C11orf16, C11orf21, C11orf24,
C11orf42, C11orf52, C11orf58, C11orf65, C11orf68, C11orf71, C11orf86, C11orf91, C11orf96, C11orf97, C11orf98, C11orf98P1, C11orf98P3, C12orf42, C12orf42-AS1, C12orf43, C12orf56, C12orf57, C12orf60, C12orf74, C12orf75, C12orf75-AS1, C12orf76, C13orf46, C14orf119,
C14orf132, C14orf180, C14orf39, C14orf93, C15orf40, C15orf61, C15orf62, C16orf46, C16orf46-AS1, C16orf54, C16orf86, C16orf89, C16orf95, C16orf95-DT, C17orf100, C17orf107, C17orf113, C17orf114, C17orf47, C17orf58, C17orf67, C17orf75, C17orf78, C18orf32, C18orf54,
C18orf63, C19orf12, C19orf18, C19orf25, C19orf33, C19orf38, C19orf44, C19orf47, C19orf48P, C19orf53, C19orf67, C19orf73, C19orf81, C19orf84, C1D, C1GALT1, C1GALT1C1, C1GALT1C1L, C1GALT1P3, C1orf105, C1orf115, C1orf116, C1orf122, C1orf141, C1orf146,
C1orf159, C1orf162, C1orf167, C1orf167-AS1, C1orf174, C1orf198, C1orf21, C1orf21-DT, C1orf210, C1orf216, C1orf220, C1orf226, C1orf232, C1orf35, C1orf50, C1orf52, C1orf53, C1orf54, C1orf56, C1orf74, C1orf87, C1QA, C1QB, C1QBP, C1QC,
C1QL1, C1QL1P1, C1QL3, C1QL4, C1QTNF1, C1QTNF1-AS1, C1QTNF12, C1QTNF2, C1QTNF3, C1QTNF3-AMACR, C1QTNF4, C1QTNF5, C1QTNF6, C1QTNF8, C1QTNF9, C1R, C1RL, C1RL-AS1, C1S, C2, C2-AS1, C20orf141, C20orf144, C20orf203, C20orf204,
C20orf96, C21orf58, C21orf91, C21orf91-OT1, C22orf15, C22orf23, C22orf31, C22orf39, C22orf42, C22orf46P, C2CD2, C2CD2L, C2CD3, C2CD4A, C2CD4B, C2CD4C, C2CD4D, C2CD5, C2orf15, C2orf42, C2orf48, C2orf66, C2orf68, C2orf69, C2orf69P4,
C2orf72, C2orf76, C2orf78, C2orf80, C2orf92, C3, C3AR1, C3orf18, C3orf36, C3orf38, C3orf49, C3orf52, C3orf62, C3orf70, C3orf80, C3orf85, C3orf86P, C3P1, C4BPA, C4BPB, C4orf17, C4orf33, C4orf36, C4orf46, C4orf50,
C4orf51, C4orf54, C5, C5AR1, C5AR2, C5orf15, C5orf22, C5orf24, C5orf34, C5orf46, C5orf47, C5orf52, C5orf63, C6, C6orf118, C6orf120, C6orf132, C6orf136, C6orf141, C6orf15, C6orf163, C6orf47, C6orf52, C6orf58, C6orf62,
C6orf89, C7, C7orf25, C7orf33, C7orf57, C7orf78, C8G, C8orf17, C8orf33, C8orf34, C8orf34-AS1, C8orf44, C8orf48, C8orf49, C8orf58, C8orf74, C8orf76, C8orf82, C8orf88, C9, C9orf152, C9orf163, C9orf40, C9orf43, C9orf47,
C9orf72, C9orf78, C9orf85, CA1, CA10, CA11, CA12, CA13, CA14, CA2, CA3, CA4, CA5A, CA5B, CA5BP1, CA8, CA9, CAAP1, CAB39, CAB39L, CABCOCO1, CABIN1, CABLES1, CABLES2, CABP1,
CABP1-DT, CABP2, CABP4, CABP7, CABYR, CACFD1, CACHD1, CACNA1A, CACNA1C-AS4, CACNA1C-IT2, CACNA1D, CACNA1E, CACNA1F, CACNA1G, CACNA1G-AS1, CACNA1H, CACNA1I, CACNA2D1, CACNA2D2, CACNA2D3, CACNA2D4, CACNB1, CACNB2, CACNB3, CACNB4,
CACNG1, CACNG2, CACNG3, CACNG4, CACNG5, CACNG6, CACNG7, CACNG8, CACTIN, CACTIN-AS1, CACUL1, CACYBP, CAD, CADM1, CADM2, CADM3, CADM4, CADPS, CADPS2, CAGE1, CALB1, CALB2, CALCA, CALCB, CALCOCO1,
CALCOCO2, CALCR, CALCRL, CALD1, CALHM1, CALHM2, CALHM3, CALHM4, CALHM5, CALHM6, CALM1, CALM1P1, CALM2, CALM3, CALML3, CALML4, CALML5, CALML6, CALN1, CALR, CALR3, CALU, CALY, CAMK1, CAMK1D,
CAMK1G, CAMK2A, CAMK2B, CAMK2D, CAMK2G, CAMK2N1, CAMK2N2, CAMK4, CAMKK1, CAMKK2, CAMKMT, CAMKV, CAMLG, CAMP, CAMSAP1, CAMSAP2, CAMSAP3, CAMTA1, CAMTA2, CAND1, CAND2, CANT1, CANX, CAP1, CAP1P2,
CAP2, CAPG, CAPN1, CAPN1-AS1, CAPN10, CAPN10-DT, CAPN12, CAPN13, CAPN14, CAPN15, CAPN2, CAPN3, CAPN5, CAPN6, CAPN7, CAPN8, CAPN9, CAPNS1, CAPNS2, CAPRIN1, CAPRIN2, CAPS, CAPS2, CAPSL, CAPSL-DT,
CAPZA1, CAPZA2, CAPZB, CARD10, CARD11, CARD14, CARD16, CARD18, CARD19, CARD6, CARD8, CARD8-AS1, CARD9, CARF, CARHSP1, CARHSP1-DT, CARM1, CARMIL1, CARMIL2, CARMIL3, CARNMT1, CARS1, CARS1-AS1, CARS1P2, CARS2,
CASC11, CASC16, CASC17, CASC18, CASC2, CASC23, CASC3, CASC8, CASC9, CASD1, CASK, CASKIN1, CASKIN2, CASP1, CASP10, CASP14, CASP2, CASP3, CASP4, CASP4LP, CASP5, CASP6, CASP7, CASP8, CASP8AP2,
CASP9, CASQ1, CASQ2, CASR, CASS4, CAST, CASTOR1, CASTOR2, CASTOR3P, CASZ1, CAT, CATIP, CATIP-AS1, CATIP-AS2, CATSPER1, CATSPER2P1, CATSPER2P2, CATSPER3, CATSPERB, CATSPERD, CATSPERE, CATSPERG, CATSPERH, CATSPERQ, CATSPERT,
CAV1, CAV2, CAV2-DT, CAVIN1, CAVIN2, CAVIN3, CBARP, CBFA2T2, CBFA2T3, CBFB, CBL, CBLB, CBLC, CBLIF, CBLL1, CBLL1-AS1, CBLN2, CBLN3, CBR1, CBR3, CBR3-AS1, CBR4, CBX1, CBX2, CBX3,
CBX3P2, CBX4, CBX5, CBX6, CBX7, CBX8, CBY1, CBY2, CBY3, CC2D1A, CC2D1B, CC2D2A, CC2D2B, CCAR1, CCAR2, CCAT2, CCBE1, CCDC102A, CCDC102B, CCDC106, CCDC107, CCDC110, CCDC112, CCDC117, CCDC12,
CCDC120, CCDC121, CCDC122, CCDC124, CCDC125, CCDC126, CCDC127, CCDC13, CCDC13-AS1, CCDC13-AS2, CCDC134, CCDC136, CCDC137, CCDC137P1, CCDC138, CCDC14, CCDC141, CCDC142, CCDC144A, CCDC144CP, CCDC144NL, CCDC146, CCDC148, CCDC148-AS1, CCDC149,
CCDC15, CCDC150, CCDC152, CCDC154, CCDC157, CCDC158, CCDC159, CCDC162P, CCDC163, CCDC167, CCDC169, CCDC169-SOHLH2, CCDC17, CCDC170, CCDC171, CCDC174, CCDC175, CCDC177, CCDC178, CCDC179, CCDC18, CCDC180, CCDC181, CCDC183, CCDC183-AS1,
CCDC184, CCDC185, CCDC186, CCDC187, CCDC190, CCDC191, CCDC192, CCDC194, CCDC196, CCDC198, CCDC200, CCDC22, CCDC24, CCDC25, CCDC27, CCDC28A, CCDC28A-AS1, CCDC28B, CCDC3, CCDC30, CCDC32, CCDC33, CCDC33-AS1, CCDC34, CCDC38,
CCDC39-AS1, CCDC40, CCDC42, CCDC43, CCDC47, CCDC50, CCDC51, CCDC57, CCDC59, CCDC6, CCDC61, CCDC62, CCDC63, CCDC66, CCDC68, CCDC69, CCDC7, CCDC70, CCDC71, CCDC71L, CCDC73, CCDC74A, CCDC74B, CCDC74BP1, CCDC77,
CCDC78, CCDC80, CCDC81, CCDC82, CCDC83, CCDC85A, CCDC85B, CCDC85C, CCDC86, CCDC86P1, CCDC86P2, CCDC87, CCDC88A, CCDC88B, CCDC88C, CCDC88C-DT, CCDC89, CCDC9, CCDC90B, CCDC91, CCDC92, CCDC92B, CCDC93, CCDC97, CCDC9B,
CCER1, CCER2, CCHCR1, CCIN, CCK, CCKBR, CCL1, CCL13, CCL14, CCL15, CCL16, CCL17, CCL18, CCL19, CCL2, CCL20, CCL21, CCL22, CCL23, CCL24, CCL25, CCL26, CCL27, CCL28, CCL3,
CCL3-AS1, CCL3L3, CCL4, CCL4L2, CCL5, CCL5-AS1, CCL7, CCL8, CCM2, CCM2L, CCN1, CCN2, CCN3, CCN4, CCN5, CCNA1, CCNA2, CCNB1, CCNB1IP1, CCNB2, CCNB2P1, CCNB3, CCNB3P1, CCNC, CCND1,
CCND2, CCND3, CCND3P1, CCNDBP1, CCNE1, CCNE2, CCNF, CCNG1, CCNG2, CCNG2P1, CCNH, CCNI, CCNI2, CCNJ, CCNJL, CCNK, CCNL1, CCNL2, CCNO, CCNO-DT, CCNP, CCNQ, CCNT1, CCNT2, CCNY,
CCNYL1, CCNYL2, CCNYL6, CCP110, CCPG1, CCR1, CCR10, CCR2, CCR3, CCR4, CCR5, CCR5AS, CCR7, CCR8, CCR9, CCRL2, CCS, CCSAP, CCSER1, CCSER2, CCT2, CCT3, CCT4, CCT5, CCT6A,
CCT6B, CCT6P1, CCT6P2, CCT6P3, CCT7, CCT7P2, CCT8, CCZ1, CCZ1B, CCZ1P1, CD101, CD101-AS1, CD109, CD109-AS1, CD14, CD151, CD160, CD163, CD163L1, CD164, CD164L2, CD180, CD19, CD1B, CD1C,
CD1D, CD1E, CD2, CD200, CD200R1L, CD209, CD22, CD226, CD24, CD244, CD247, CD248, CD27, CD27-AS1, CD274, CD276, CD28, CD2AP, CD2BP2, CD300A, CD300C, CD300E, CD300LB, CD300LD, CD300LD-AS1,
CD300LF, CD300LG, CD302, CD320, CD33, CD34, CD36, CD37, CD38, CD3D, CD3E, CD3G, CD4, CD40, CD44, CD46, CD46P1, CD47, CD48, CD5, CD52, CD53, CD55, CD58, CD59,
CD5L, CD6, CD63, CD63-AS1, CD68, CD69, CD7, CD70, CD72, CD74, CD79A, CD79B, CD80, CD81, CD81-AS1, CD82, CD82-AS1, CD83, CD83P1, CD84, CD86, CD8A, CD9, CD93, CD96,
CD99, CD99L2, CD99P1, CDA, CDADC1, CDAN1, CDC123, CDC14A, CDC14B, CDC16, CDC20, CDC20-DT, CDC20B, CDC23, CDC25A, CDC25B, CDC25C, CDC26, CDC27, CDC34, CDC37, CDC37L1, CDC37L1-DT, CDC40, CDC42,
CDC42BPA, CDC42BPB, CDC42BPG, CDC42EP1, CDC42EP2, CDC42EP3, CDC42EP4, CDC42EP5, CDC42SE1, CDC42SE2, CDC45, CDC50A, CDC50B, CDC5L, CDC6, CDC7, CDC73, CDCA2, CDCA3, CDCA3P1, CDCA4, CDCA4P1, CDCA5, CDCA7, CDCA7L,
CDCA8, CDCP1, CDCP2, CDH1, CDH10, CDH11, CDH12, CDH13, CDH13-AS2, CDH15, CDH16, CDH17, CDH18, CDH18-AS1, CDH19, CDH2, CDH20, CDH22, CDH23, CDH23-AS1, CDH24, CDH26, CDH3, CDH4, CDH4-AS1,
CDH4-AS2, CDH5, CDH6, CDH7, CDH8, CDH9, CDHR1, CDHR2, CDHR3, CDHR4, CDHR5, CDIN1, CDIP1, CDIPT, CDIPTOSP, CDK1, CDK10, CDK11A, CDK11B, CDK12, CDK13, CDK14, CDK15, CDK16, CDK17,
CDK18, CDK19, CDK2, CDK20, CDK2AP1, CDK2AP2, CDK3, CDK4, CDK5, CDK5P1, CDK5R1, CDK5R2, CDK5RAP1, CDK5RAP2, CDK5RAP3, CDK6, CDK6-AS1, CDK7, CDK8, CDK8P1, CDK9, CDKAL1, CDKL1, CDKL2, CDKL3,
CDKL4, CDKL5, CDKN1A, CDKN1B, CDKN1C, CDKN2A, CDKN2AIP, CDKN2B, CDKN2B-AS1, CDKN2C, CDKN2D, CDKN3, CDNF, CDO1, CDON, CDONP1, CDPF1, CDR2, CDR2-DT, CDR2L, CDRT15P3, CDRT4, CDRT7, CDRT8, CDS1,
CDS2, CDSN, CDT1, CDV3, CDX1, CDYL, CDYL-AS1, CDYL2, CEACAM1, CEACAM16, CEACAM16-AS1, CEACAM18, CEACAM19, CEACAM20, CEACAM21, CEACAM3, CEACAM4, CEACAM6, CEACAM7, CEACAM8, CEACAMP1, CEACAMP10, CEBPA, CEBPA-DT, CEBPB,
CEBPB-AS1, CEBPD, CEBPG, CEBPZ, CEBPZOS, CECR2, CECR3, CEL, CELA1, CELA2A, CELA2B, CELF1, CELF2, CELF2-AS1, CELF2-AS2, CELF3, CELF4, CELF5, CELF6, CELSR1, CELSR2, CELSR3, CEMIP, CEMIP2, CEMP1,
CENATAC, CEND1, CENPA, CENPB, CENPBD1P, CENPC, CENPE, CENPF, CENPH, CENPI, CENPK, CENPL, CENPM, CENPN, CENPO, CENPP, CENPPP1, CENPQ, CENPS, CENPS-CORT, CENPT, CENPU, CENPV, CENPW, CENPX,
CEP104, CEP112, CEP120, CEP126, CEP128, CEP131, CEP135, CEP15, CEP152, CEP162, CEP164, CEP170, CEP170B, CEP19, CEP192, CEP192P1, CEP20, CEP250, CEP290, CEP295, CEP295NL, CEP350, CEP41, CEP43, CEP44,
CEP55, CEP57, CEP57L1, CEP63, CEP68, CEP70, CEP72, CEP76, CEP78, CEP83, CEP83-DT, CEP85, CEP85L, CEP89, CEP95, CEP97, CEPT1, CER1, CERCAM, CERK, CERKL, CEROX1, CERS1, CERS2, CERS3,
CERS4, CERS5, CERS6, CERS6-AS1, CERT1, CES1, CES2, CES3, CES4A, CES5A, CETN2, CETN3, CETN3-AS1, CETP, CFAP100, CFAP119, CFAP126, CFAP144, CFAP144P1, CFAP157, CFAP161, CFAP184, CFAP184-OT1, CFAP20, CFAP206,
CFAP20DC, CFAP210, CFAP221, CFAP251, CFAP263, CFAP276, CFAP298, CFAP298-TCP10L, CFAP299, CFAP300, CFAP36, CFAP410, CFAP418, CFAP418-AS1, CFAP43, CFAP44, CFAP44-AS1, CFAP45, CFAP46, CFAP52, CFAP53, CFAP54, CFAP57, CFAP58, CFAP58-DT,
CFAP61, CFAP65, CFAP65-AS1, CFAP68, CFAP69, CFAP69P1, CFAP70, CFAP73, CFAP74, CFAP77, CFAP90, CFAP91, CFAP92, CFAP95, CFAP95-DT, CFAP96, CFAP97, CFAP97D1, CFAP97D2, CFAP97P1, CFAP99, CFB, CFD, CFDP1, CFH,
CFHR1, CFHR3, CFHR4, CFHR5, CFI, CFL1, CFL1P1, CFL2, CFLAR, CFLAR-AS1, CFP, CFTR, CFTR-AS2, CGA, CGAS, CGB1, CGB2, CGB7, CGGBP1, CGN, CGNL1, CGREF1, CGRRF1, CH25H, CHAC1,
CHAC2, CHAD, CHADL, CHAF1A, CHAF1B, CHAMP1, CHAT, CHCHD1, CHCHD10, CHCHD2, CHCHD2P1, CHCHD2P5, CHCHD3, CHCHD4, CHCHD4P1, CHCHD4P5, CHCHD5, CHCHD6, CHCHD7, CHCT1, CHD1, CHD1L, CHD2, CHD3, CHD4,
CHD5, CHD6, CHD7, CHD8, CHD9, CHD9NB, CHDH, CHEK1, CHEK2, CHEK2P2, CHERP, CHFR, CHGA, CHGB, CHI3L1, CHI3L2, CHIAP2, CHIC1, CHIC2, CHID1, CHILL1, CHIT1, CHKA, CHKB, CHKB-CPT1B,
CHKB-DT, CHL1, CHLSN, CHM, CHML, CHMP1A, CHMP1B, CHMP1B2P, CHMP2A, CHMP2B, CHMP3, CHMP4A, CHMP4B, CHMP4C, CHMP5, CHMP6, CHMP7, CHN1, CHN2, CHODL, CHORDC1, CHP1, CHP2, CHPF, CHPF2,
CHPT1, CHRAC1, CHRD, CHRDL1, CHRDL2, CHRM1, CHRM1-AS1, CHRM2, CHRM3, CHRM3-AS1, CHRM3-AS2, CHRM4, CHRNA1, CHRNA2, CHRNA3, CHRNA4, CHRNA5, CHRNA6, CHRNA7, CHRNA9, CHRNB1, CHRNB2, CHRNB4, CHRND, CHRNE,
CHRNG, CHROMR, CHST1, CHST10, CHST11, CHST12, CHST13, CHST14, CHST15, CHST2, CHST3, CHST4, CHST6, CHST7, CHST8, CHSY1, CHSY3, CHTF18, CHTF8, CHTOP, CHUK, CHURC1, CHURC1-FNTB, CIAO1, CIAO2A,
CIAO2B, CIAO3, CIAPIN1, CIART, CIB1, CIB2, CIB3, CIB4, CIBAR1, CIBAR1-DT, CIBAR1P2, CIC, CIDEA, CIDEB, CIDEC, CIDECP1, CIITA, CILK1, CILP, CILP2, CIMAP1B, CIMAP1C, CIMAP1D, CIMAP2, CIMAP3,
CIMIP1, CIMIP2A, CIMIP2B, CIMIP2C, CIMIP4, CIMIP5, CIMIP6, CIMIP7, CINP, CIP2A, CIPC, CIR1P1, CIR1P2, CIR1P3, CIRBP, CIRBP-AS1, CIROP, CIROZ, CIRSR, CISD1, CISD2, CISD3, CISH, CISTR, CIT,
CITED1, CITED2, CITED4, CIZ1, CKAP2, CKAP2-DT, CKAP2L, CKAP4, CKAP5, CKB, CKLF, CKLF-CMTM1, CKM, CKMT1B, CKMT2, CKMT2-AS1, CKS1B, CKS2, CLASP1, CLASP2, CLASRP, CLBA1, CLC, CLCA2, CLCA4,
CLCA4-AS1, CLCC1, CLCF1, CLCN1, CLCN2, CLCN3, CLCN4, CLCN5, CLCN6, CLCN7, CLCNKB, CLDN1, CLDN10, CLDN10-AS1, CLDN11, CLDN12, CLDN14, CLDN14-AS1, CLDN15, CLDN16, CLDN18, CLDN19, CLDN2, CLDN22, CLDN23,
CLDN25, CLDN3, CLDN4, CLDN5, CLDN6, CLDN7, CLDND1, CLDND1-AS1, CLDND2, CLEC10A, CLEC12A, CLEC12B, CLEC14A, CLEC16A, CLEC17A, CLEC18B, CLEC1A, CLEC1B, CLEC20A, CLEC2B, CLEC2D, CLEC2L, CLEC3A, CLEC3B, CLEC4A,
CLEC4C, CLEC4D, CLEC4E, CLEC4G, CLEC4OP, CLEC5A, CLEC6A, CLEC7A, CLEC9A, CLECL1P, CLGN, CLHC1, CLIC1, CLIC2, CLIC3, CLIC4, CLIC5, CLIC6, CLINT1, CLIP1, CLIP2, CLIP3, CLIP4, CLK1, CLK2,
CLK3, CLK4, CLLU1-AS1, CLMAT3, CLMB, CLMN, CLMP, CLN3, CLN5, CLN6, CLN8, CLN8-AS1, CLNK, CLNS1A, CLOCK, CLP1, CLPB, CLPP, CLPS, CLPSL1, CLPTM1, CLPTM1L, CLPX, CLRN1, CLRN2,
CLRN3, CLSPN, CLSTN1, CLSTN2, CLSTN3, CLTA, CLTB, CLTC, CLTCL1, CLTRN, CLU, CLUH, CLUHP3, CLUHP5, CLUL1, CLVS1, CLXN, CLYBL, CLYBL-AS2, CMA1, CMAHP, CMAS, CMBL, CMC1, CMC2,
CMC4, CMIP, CMKLR1, CMKLR2, CMPK1, CMPK1P2, CMPK2, CMTM1, CMTM2, CMTM3, CMTM4, CMTM5, CMTM6, CMTM7, CMTM8, CMTR1, CMTR2, CNBD1, CNBD2, CNBP, CNDP1, CNDP2, CNEP1R1, CNFN, CNGA1,
CNGA3, CNGA4, CNGB1, CNIH1, CNIH2, CNIH3, CNIH3-AS2, CNIH4, CNKSR1, CNKSR2, CNKSR3, CNMD, CNN1, CNN2, CNN3, CNNM1, CNNM2, CNNM3, CNNM4, CNOT1, CNOT10, CNOT11, CNOT12, CNOT2, CNOT3,
CNOT4, CNOT6, CNOT6L, CNOT7, CNOT8, CNOT9, CNP, CNPPD1, CNPY1, CNPY2, CNPY3, CNPY4, CNR1, CNR2, CNRIP1, CNST, CNTD1, CNTFR, CNTFR-AS1, CNTLN, CNTN1, CNTN2, CNTN3, CNTN4, CNTN5,
CNTNAP1, CNTNAP2, CNTNAP2-AS1, CNTNAP4, CNTNAP5, CNTNAP5-DT, CNTRL, CNTROB, COA1, COA3, COA4, COA5, COA6, COA6-AS1, COA7, COA8, COASY, COBL, COBLL1, COCH, COCH-AS1, COG1, COG2, COG3, COG4,
COG5, COG6, COG7, COG8, COIL, COL10A1, COL11A1, COL12A1, COL13A1, COL14A1, COL15A1, COL16A1, COL17A1, COL18A1, COL18A1-AS2, COL19A1, COL1A1, COL1A2, COL20A1, COL21A1, COL22A1, COL23A1, COL24A1, COL25A1, COL25A1-DT,
COL26A1, COL27A1, COL28A1, COL2A1, COL3A1, COL4A1, COL4A2, COL4A2-AS1, COL4A2-AS2, COL4A3, COL4A4, COL4A5, COL4A6, COL5A1, COL5A3, COL6A1, COL6A2, COL6A3, COL6A4P1, COL6A5, COL6A6, COL7A1, COL8A1, COL8A2, COL9A1,
COL9A2, COL9A3, COLCA1, COLEC10, COLEC11, COLEC12, COLGALT1, COLGALT2, COLQ, COMMD1, COMMD10, COMMD2, COMMD3, COMMD3-BMI1, COMMD4, COMMD5, COMMD5P1, COMMD6, COMMD7, COMMD8, COMMD9, COMP, COMT, COMTD1, COP1,
COP1P1, COPA, COPB1, COPB2, COPB2-DT, COPE, COPG1, COPG2, COPRS, COPS2, COPS3, COPS4, COPS5, COPS6, COPS7A, COPS7B, COPS8, COPS8-DT, COPS8P3, COPS9, COPZ1, COPZ2, COQ10A, COQ10B, COQ2,
COQ3, COQ4, COQ5, COQ6, COQ7, COQ7-DT, COQ8A, COQ8B, COQ9, CORIN, CORIN-AS1, CORO1A, CORO1B, CORO1C, CORO2A, CORO2B, CORO6, CORO7, CORO7-PAM16, CORT, COSMOC, COTL1, COX10, COX10-DT, COX11,
COX14, COX15, COX16, COX17, COX18, COX19, COX20, COX4I1, COX4I2, COX5A, COX5B, COX5BP2, COX6A1, COX6A1P7, COX6A2, COX6B1, COX6B1P6, COX6B1P7, COX6B2, COX6C, COX6CP13, COX6CP14, COX6CP15, COX6CP18, COX6CP5,
COX6CP7, COX7A1, COX7A2, COX7A2L, COX7B, COX7BP4, COX7C, COX7CP3, COX7CP4, COX8A, COX8C, COX8CP1, COXFA4, COXFA4L2, COXFA4L3, COXFA4P3, CP, CPA1, CPA2, CPA3, CPA4, CPA5, CPA6, CPAMD8, CPAP,
CPB1, CPB2-AS1, CPD, CPE, CPEB1, CPEB1-AS1, CPEB2, CPEB2-DT, CPEB3, CPEB4, CPED1, CPLANE1, CPLANE2, CPLX1, CPLX2, CPLX4, CPM, CPN2, CPNE1, CPNE2, CPNE3, CPNE4, CPNE5, CPNE6, CPNE7,
CPNE8, CPNE9, CPOX, CPPED1, CPQ, CPS1, CPS1-IT1, CPSF1, CPSF1P1, CPSF2, CPSF3, CPSF4, CPSF6, CPSF7, CPT1A, CPT1B, CPT1C, CPT2, CPTP, CPVL, CPXCR1, CPXM1, CPXM2, CPZ, CR1,
CR1L, CR2, CR382287.2, CR392039.4, CR559946.1, CR559946.2, CR936218.1, CRABP2, CRACD, CRACDL, CRACR2A, CRACR2B, CRADD, CRAMP1, CRAT, CRAT37, CRB1, CRB2, CRB3, CRB3P1, CRBN, CRCP, CREB1, CREB3, CREB3L1,
CREB3L2, CREB3L2-AS1, CREB3L3, CREB3L4, CREB5, CREBBP, CREBL2, CREBRF, CREBZF, CREG1, CREG2, CRELD1, CRELD2, CREM, CRHBP, CRHR1, CRHR2, CRIM1, CRIM1-DT, CRIP1, CRIP1P1, CRIP1P3, CRIP2, CRIP3, CRIPT,
CRIPTO, CRIPTO3, CRISP1, CRISP2, CRISP3, CRISPLD1, CRISPLD2, CRK, CRKL, CRLF1, CRLF2, CRLF3, CRLS1, CRMP1, CRNKL1, CROCC, CROCC2, CROCCP2, CROCCP3, CROT, CRPPA, CRPPA-AS1, CRTAC1, CRTAM, CRTAP,
CRTC1, CRTC2, CRTC3, CRTC3-AS1, CRY1, CRY2, CRYAB, CRYBA1, CRYBA2, CRYBA4, CRYBB2, CRYBB2P1, CRYBG1, CRYBG2, CRYBG3, CRYGC, CRYGEP, CRYGGP, CRYGN, CRYGS, CRYL1, CRYM, CRYZ, CRYZL1, CRYZL2P,
CRYZL2P-SEC16B, CS, CSAD, CSDC2, CSDE1, CSE1L, CSE1L-DT, CSF1, CSF1R, CSF2, CSF2RA, CSF2RB, CSF2RBP1, CSF3, CSF3R, CSGALNACT1, CSGALNACT1-AS1, CSGALNACT2, CSGALNACT2-DT, CSH1, CSH2, CSHL1, CSK, CSKMT, CSMD1,
CSMD2, CSMD2-AS1, CSMD3, CSN1S1, CSN1S2AP, CSNK1A1, CSNK1A1L, CSNK1A1P1, CSNK1D, CSNK1E, CSNK1G1, CSNK1G2, CSNK1G3, CSNK2A1, CSNK2A2, CSNK2A3, CSNK2B, CSP2, CSPG4, CSPG4P13, CSPG5, CSPP1, CSRNP1, CSRNP2, CSRNP3,
CSRP1, CSRP1-AS1, CSRP2, CST1, CST11, CST3, CST4, CST5, CST6, CST7, CST9, CST9L, CST9LP2, CSTA, CSTB, CSTBP1, CSTF1, CSTF2, CSTF2T, CSTF3, CSTF3-DT, CSTP1, CSTP2, CSTPP1, CT47C1
